GOBP_CHROMOSOME_ATTACHMENT_TO_THE_NUCLEAR_ENVELOPE
Mus musculus, MSigDB 2026.2.Mm, GO biological process

chromosome attachment to the nuclear envelope

Exact source: GO:0097240

Members (10):
Fbxo47, Iffo1, Lmna, Majin, Rad21l, Spdya, Sun1, Terb1, Terb2, Xrcc4
